endometrial serous adenocarcinoma
Danio rerio, Alliance of Genome Resources disease annotations

A uterine corpus cancer that is characterized histologically by papillae with fibrovascular cores, marked nuclear atypia, psammoma bodies and cilia.

Identifier: DOID:5750
Synonyms: PAPILLARY CARCINOMA OF THE CORPUS UTERI; type 2 endometrial cancer; Type 2 endometrial carcinoma; Type II endometrial cancer; type II endometrial carcinoma; UPSC
Parent terms: is a endometrial adenocarcinoma; is a serous cystadenocarcinoma; is a uterine corpus cancer
Evidence codes: IEA electronic annotation

Associated genes (1):
- brca2 (BRCA2 DNA repair associated): implicated via orthology, IEA based on BRCA2 (Hsa)
